# decreased neuronal precursor proliferation

Organism: Mus musculus
Source: Mouse Genome Informatics, Mammalian Phenotype annotations of single-gene genotypes

reduction in the ability of a neuroblast population to undergo rapid expansion by cell division

Genes whose perturbation gives this phenotype (14):
- Ascl1 (achaete-scute family bHLH transcription factor 1): Ascl1<tm1And>/Ascl1<tm1And> PMID:24179156
- Btg1 (BTG anti-proliferation factor 1): Btg1<tm1Ftir>/Btg1<tm1Ftir> PMID:22969701
- Chmp1a (charged multivesicular body protein 1A): Chmp1a<Gt(XC472)Byg>/Chmp1a<Gt(XC472)Byg> PMID:30044992
- Cyren (cell cycle regulator of NHEJ): Cyren<em1Vokh>/Cyren<em1Vokh> PMID:31795137
- Hecw2 (HECT, C2 and WW domain containing E3 ubiquitin protein ligase 2): Hecw2<tm1.1Fhe>/Hecw2<tm1.1Fhe> PMID:25555806
- Katna1 (katanin p60 (ATPase-containing) subunit A1): Katna1<tm1a(KOMP)Wtsi>/Katna1<+> PMID:31685876
- Myt1l (myelin transcription factor 1-like): Myt1l<em1Jdd>/Myt1l<+> PMID:34614421
- Nap1l1 (nucleosome assembly protein 1-like 1): Nap1l1<em1Jwji>/Nap1l1<em1Jwji> PMID:29490266
- Plxnb2 (plexin B2): Plxnb2<tm1Matl>/Plxnb2<tm1Matl> PMID:23175841
- Pura (purine rich element binding protein A): Pura<tm1Kkh>/Pura<tm1Kkh> PMID:12972605
- Rbfox3 (RNA binding protein, fox-1 homolog (C. elegans) 3): Rbfox3<tm1a(EUCOMM)Hmgu>/Rbfox3<tm1a(EUCOMM)Hmgu> PMID:27701470
- Sf3b4 (splicing factor 3b, subunit 4): Sf3b4<em1Mce>/Sf3b4<+> PMID:31900962
- Sp9 (trans-acting transcription factor 9): Sp9<tm1.1Zyan>/Sp9<tm1.1Zyan> PMID:27452460
- Tuba1a (tubulin, alpha 1A): Tuba1a<quas>/Tuba1a<quas> PMID:31386652

Identifier: MP:0020394
Synonyms: decreased neuroblast proliferation; decreased neuronal progenitor proliferation; reduced neuroblast proliferation; reduced neuronal precursor proliferation; reduced neuronal progenitor proliferation
Parent terms: is a abnormal neuronal precursor proliferation
